# cerebral cavernous malformation 3

Organism: Caenorhabditis elegans
Source: Alliance of Genome Resources disease annotations
Evidence codes: IEA electronic annotation

A cerebral cavernous malformation that has material basis in mutation in the PDCD10 gene on chromosome 3q26.1.

Associated genes (1):
- ccm-3 (Programmed cell death protein 10 homolog): implicated via orthology, IEA based on PDCD10 (Hsa); IEA based on PDCD10 (Hsa), Pdcd10 (Mmu)

Identifier: DOID:0060671
Synonyms: CCM3; cerebral cavernous malformations 3; PDCD10-related disorder
Parent terms: is a autosomal dominant disease; is a intellectual disability; is a Familial Cerebral Cavernous Malformation; is a Micrognathism
